# prostaglandin receptor activity

Organism: Gallus gallus
Source: Gene Ontology annotations
Aspect: molecular function
Evidence codes: IEA electronic annotation

Combining with a prostaglandin (PG) to initiate a change in cell activity.

Genes annotated directly (2):
- PTGER3 (prostaglandin E receptor 3): enables, IEA
- PTGER4 (prostaglandin E receptor 4): enables, IEA

Further genes annotated to more specific terms (3):
PTGER2, PTGFR, LOC107051813

Identifier: GO:0004955
Parent terms: is a prostanoid receptor activity
Child terms with annotated genes: prostaglandin D receptor activity (1); prostaglandin E receptor activity (3); prostaglandin F receptor activity (1)
